# hypomyelinating leukodystrophy 9

Organism: Homo sapiens
Source: Alliance of Genome Resources disease annotations
Evidence codes: IAGP association of genotype and phenotype

A hypomyelinating leukodystrophy characterized by delayed psychomotor development, spasticity, and nystagmus starting in the first year of life that has material basis in compound heterozygous mutation in the RARS gene on chromosome 5q34.

Associated genes (1):
- RARS1 (arginyl-tRNA synthetase 1): implicated, IAGP

Identifier: DOID:0060791
Synonyms: HLD9; RARS1-RELATED CONDITION; RARS-related autosomal recessive hypomyelinating leukodystrophy; RARS-RELATED DISORDERS
Parent terms: is a autosomal recessive disease; is a hypomyelinating leukodystrophy
